# Phenobarbital embryopathy

Organism: Homo sapiens
Source: Enrichr library Rare Diseases AutoRIF ARCHS4 Predictions
Set type: genes associated with a disease
Resource: https://amp.pharm.mssm.edu/geneshot/

Genes (200):
SLC22A7, HPN, PROC, FTCD, INHBC, SERPINA4, UGT1A3, FGL1, ADH1C, ANG, TFR2, ALDH1L1, MBL2, SAA4, LPA, CFHR1, CFHR3, ITIH1, AKR1C4, ORM2, APOC4-APOC2, ANGPTL3, FETUB, CFHR4, C9,
DAO, NAT2, ABCG8, FCN2, AZGP1P1, RP4-608O15.3, F11, CYP8B1, HP, MYORG, ACOX2, SLC27A2, TAT, ADH1A, APOC3, GLYCTK, OTC, ITIH3, UGT1A1, FMO3, FMO5, ASL, UROC1, PON1, FGG,
ORM1, BHMT2, UGT2B4, C8B, AFM, HAO2, TMPRSS6, CYP2B6, MST1, CYP4F2, SARDH, ALDH4A1, PGLYRP2, ADH6, CYP4F11, PTGR1, PC, PIPOX, SULT2A1, UGT2B10, KNG1, AOX1, HPR, OIT3, CYP2J2,
RP11-400G3.5, CYP2A6, HAO1, CYP2D6, SLC28A1, HGD, PLG, CMBL, RGN, GJB1, DIO1, PCK1, APOA5, DMGDH, C8A, CYP2C9, GBP7, A1CF, UGT2B7, HSD17B6, HABP2, APOC1, A1BG, MAT1A, DPYS,
APCS, GLYAT, ABCC6, AGXT, ALB, SLC10A1, SLC25A47, GYS2, C6, SLC17A4, CYP3A5, SLC27A5, AADAC, HPD, APOF, GATM, SHMT1, TST, FGB, CYP4A22, PRODH2, HRG, CYP2C18, ADH4, IGFALS,
AKR1C8, F7, GLYATL1, SLC22A10, APOH, BAAT, ALDH8A1, PLA2G12B, ABCG5, F12, ARG1, CPB2, EPHX1, NR1I2, MASP2, PCSK6, HMGCS2, CFH, ACSM5, F2, C4BPB, C4BPA, F9, SERPINC1, CYB5A,
SLC22A1, APOC4, PLGLB2, G6PC1, BHMT, AGXT2, SDS, ACMSD, UGT1A4, ACSM2A, CFHR5, TF, VTN, GNMT, ENTPD5, CPN2, CYP4A11, ACSM2B, FGA, SLC2A2, EHHADH, CYP2C19, HNF4A, UGT2B15, AMBP,
C5, ADI1, ITIH4, CFHR2, SEC16B, SERPINA10, APOC2, CYP2E1, PAH, KLKB1, TSKU, CFB, TDO2, HGFAC, C3P1, RDH16, F13B, UGT1A9, HPX, CYP2C8, NR1H4, SLC38A3, ACOT12, MTND4P20, SLCO1B1
